ONECUT2 (one cut homeobox 2)
Homo sapiens, ChEA3 tissue library, colon

Content: genes co-expressed with the factor in samples of this tissue

Co-expressed genes (300):
CLEC3A, EIF3H, ROPN1B, BTBD16, HCAR1, RAD21, DNM1, TMEM278, GRAMD1B, PLAAT3, PTK2, RANP4, ADAMTS6, POLR1D, TM4SF4, AC090945.1, SBSPON, SLITRK6, WASHC5, AGO2, TRNP1, BTNL9, MTBP, UBA2, NSMCE2,
MRPL45, IFNE, ATAD2, KRT17P4, MNS1, GALNT14, SINHCAF, SORD, GRB14, AC112229.1, RPL12P25, KIAA1958, IQANK1, DSCC1, ST3GAL1, NTAQ1, SRSF10, IGF2BP3, TAF2, ACACA, CES5AP1, TUBGCP4, TAS2R38, SS18L1, HOXC4,
IMPG1, EIF2AK2, RP3-431C21.1, ANKRD61, RTL10, ABI2, ZBTB35, DIS3, GJB6, WDR5B, MOSMO, CHRAC1, SOCS7, VIRMA, ARHGAP11B, CDIN1, GPT2, TCFL5, ZNF695, SEH1L, ZNF594, TAS2R6P, SNCG, UTP23, DGKH,
HSFX1, DDX52, POU3F1, ZBTB26, CTC-471F3.5, CRABP2, FRAS1, KCNC3, RPL13A, ICE2, HSPE1P4, ORC2, IMPDH1P6, GJC2, ACTR3B, PSMD12, BRCA2, SOCS5P4, BRCA1, CENPK, MCM8, RTKN2, ENC1, KLRC2, USP49,
AP1S3, SRCIN1, NKAPD1, NEU3, FANCI, EIF2S2P4, UTP6, RSL24D1, ATP6V1B1, ZNF780B, LYZ, MTAP, TPT1, USP17L17, VGLL1, CYRIB, RP11-30L15.4, THOC2, RPGRIP1L, RP11-144O23.8, RPS17, HAUS6, ARVCF, PABPC1L, MRPS23,
C1QL3, ZNF776, LRRC8E, ITGB3BP, MYOM3, TBC1D30, KLHDC7A, BLM, NGRN, DDX10, TLCD5, KNOP1, DMBX1, KIF18A, PPAT, NUP160, PAFAH1B2, ZNHIT3, RP11-618P13.1, FIRRM, IL36RN, CHRNA5, ERVFRD-3, AP000866.1, BTF3L4,
CTD-2375G15.1, PRH1-PRR4, CEP57, SLC7A1, ZNF572, STXBP4, RBM28, STK3, GSTO2, GMPS, RGS17, EIF3E, GRHL1, GPALPP1, F5, ZNF778, SLC13A4, ZNF770, RSL1D1, HBS1L, CMTR2, MPHOSPH9, MED17, THEM4, DFFA,
NPHP1, EZH2, CFAP418, SIM2, CENPH, FBXO41, DPY19L4, MRGBP, MET, NIT2, ZNF488, FAM91A1, RUMY1, XRCC2, CCNYL2, DCAF13, CIP2A, KIF14, XPO5, TMEM65, CCDC198, CSE1L, PARPBP, CRYZ, CTD-2521M24.13,
RP11-78H18.2, THOC5, ANKRD29, NUP58, HACD3, COPS2, PDS5B, UPK3B, ZNF33B, ZNF280C, KCTD1, NKPD1, ZNF121, ZNF614, FER, SEC11A, PROZ, MAD2L1, RP11-974F13.1, RP11-278L15.6, ARL13B, ATAD5, GATC, MRE11, PHF6,
FUT1, ZNF749, DDX55, RP11-158N24.1, ZNF146, KRR1, KRT10-AS1, TP53BP1, ZNF207, KIF24, BBX, HIF1AN, CPAP, NAA25, NHS, SUZ12, RDM1, NMD3, CHEK1, FBXO22, KCNJ14, VSIG10L, YIPF6, NASP, ZNF286A,
HELLS, RMP64, RNMT, RPL4, PAXIP1, PLK4, AUNIP, NCAPD3, ALS2, IFT81, DCBLD2, FAM111B, INTS7, NAP1L1, PAICS, UFD1, MYRF, TIPIN, TRIM44, CSPP1, AQR, QSER1, CENPI, ZNF860, MATCAP2,
SLC19A2, EDRF1, STIL, NIPA1, IREB2, NF1, C18orf54, NPLOC4, GSTCD, ZHX1, TEX10, ATP8B3, LAGE3P1, KICS2, HS2ST1, TICRR, DHX57, ACRV1, COA1, CEP97, NLN, PUS7, SLC4A2, ZNF587B, POLR1A
